Organism: Bos taurus
Source: Gene Ontology annotations
Aspect: biological process
Evidence codes: IBA biological aspect of ancestor; IEA electronic annotation; ISS sequence or structural similarity

Genes annotated directly (3):
- ALCAM (activated leukocyte cell adhesion molecule): involved in, IEA; ISS
- CXADR (CXADR Ig-like cell adhesion molecule): involved in, ISS
- SELE (selectin E): involved in, IBA; IEA

Genes annotated directly: involved in, IEA (10):
- CADM3 (cell adhesion molecule 3)
- CBLN1 (cerebellin 1 precursor)
- CD6 (CD6 molecule)
- FAT4 (FAT atypical cadherin 4)
- GRID2 (glutamate ionotropic receptor delta type subunit 2)
- ITGAL (integrin subunit alpha L)
- JAML (junction adhesion molecule like)
- NECTIN1 (nectin cell adhesion molecule 1)
- NECTIN3 (nectin cell adhesion molecule 3)
- UMOD (uromodulin)

Genes annotated directly: involved in, IBA (16):
- AMIGO2 (adhesion molecule with Ig like domain 2)
- AMIGO3 (adhesion molecule with Ig like domain 3)
- CCDC141 (coiled-coil domain containing 141)
- CEACAM18 (CEA cell adhesion molecule 18)
- CRB1 (crumbs cell polarity complex component 1)
- CRB2 (crumbs cell polarity complex component 2)
- IGLON5 (IgLON family member 5)
- IGSF23 (immunoglobulin superfamily member 23)
- NECTIN4 (nectin cell adhesion molecule 4)
- NEGR1 (neuronal growth regulator 1)
- NTM (neurotrimin)
- OPCML (opioid binding protein/cell adhesion molecule like)
- SCARF1 (scavenger receptor class F member 1)
- SCARF2 (scavenger receptor class F member 2)
- SELL (selectin L)
- SELP (selectin P)

GO term: heterophilic cell-cell adhesion
The attachment of an adhesion molecule in one cell to a nonidentical adhesion molecule in an adjacent cell.
Identifier: GO:0007157
Parent terms: is a cell-cell adhesion
